GO term: T cell chemotaxis
Species: Gallus gallus
Database: Gene Ontology annotations
Description: The directed movement of a T cell in response to an external stimulus. A T cell is a type of lymphocyte whose defining characteristic is the expression of a T cell receptor complex.
Identifier: GO:0010818
Synonyms: T-cell chemotaxis
Parent terms: is a lymphocyte chemotaxis; is a T cell migration
Aspect: biological process
Evidence codes: IEA electronic annotation

Genes annotated directly (2):
- A0A8V0XN35: involved in, IEA
- SLC12A2 (solute carrier family 12 member 2): involved in, IEA
